resistance to chemicals: increased (fenpropidin)
Saccharomyces cerevisiae S288C, Saccharomyces Genome Database phenotype annotations

Parent terms: is a resistance to chemicals: increased

Genes whose perturbation gives this phenotype (1):
- ERG24 (delta(14)-sterol reductase): unspecified, classical genetics, increase in the ED50 of fenpropidin relative to the wt strain PMID:41034419
